Organism: Homo sapiens
Source: Enrichr library Virus-Host PPI P-HIPSTer 2020
Set type: human proteins that interact, or are predicted to interact, with a virus or viral protein
Resource: http://phipster.org/

Genes (30):
YWHAH, PFAS, BRCA1, NPM1, CD8A, YWHAZ, EP300, SRPK2, GRB2, EZR, YWHAG, ATM, SRC, VCAM1, YWHAB, SUMO2, ICAM1, APP, ELAVL1, STAT3, CSNK2A1, VARS1, YWHAE, FN1, STAT1,
SFN, UBC, BAG3, YWHAQ, LILRB1

Set: Human rhinovirus A51 1D
